Organism: Homo sapiens
Source: MSigDB 2026.2.Hs, GO molecular function

Members (6):
- GNAO1 (G protein subunit alpha o1)
- IL2 (interleukin 2)
- NPFFR2 (neuropeptide FF receptor 2)
- PDYN (prodynorphin)
- PENK (proenkephalin)
- PNOC (prepronociceptin)

Set: GOMF_OPIOID_RECEPTOR_BINDING
opioid receptor binding
Exact source: GO:0031628
